Organism: Danio rerio
Source: Alliance of Genome Resources disease annotations
Evidence codes: IEA electronic annotation

Associated genes (2):
- crlf1a (cytokine receptor like factor 1a): implicated via orthology, IEA based on CRLF1 (Hsa)
- crlf1b (cytokine receptor like factor 1b): implicated via orthology, IEA based on CRLF1 (Hsa)

Disease: cold-induced sweating syndrome 1
A cold-induced sweating syndrome that has material basis in homozygous or compound heterozygous mutation in the CRLF1 gene on chromosome 19p13 and is characterized in the neonatal period by orofacial weakness with impaired sucking and swallowing resulting in poor feeding necessitating medical intervention.
Identifier: DOID:0080329
Synonyms: CISS1; Crisponi/cold-induced sweating syndrome 1
Parent terms: is a cold-induced sweating syndrome
